Organism: Homo sapiens
Source: Gene Ontology annotations
Aspect: biological process
Evidence codes: IDA direct assay; IEA electronic annotation

Genes annotated directly (3):
- AHR (aryl hydrocarbon receptor): involved in, IDA PMID:17329248; IEA
- PDE2A (phosphodiesterase 2A): involved in, IDA PMID:17329248
- SLC46A3 (solute carrier family 46 member 3): involved in, IEA

GO term: cellular response to 2,3,7,8-tetrachlorodibenzodioxine
Any process that results in a change in state or activity of a cell (in terms of movement, secretion, enzyme production, gene expression, etc.) as a result of a 2,3,7,8-tetrachlorodibenzodioxine stimulus.
Identifier: GO:1904613
Synonyms: cellular response to dioxin; cellular response to TCDD
Parent terms: is a cellular response to chemical stimulus; is a response to 2,3,7,8-tetrachlorodibenzodioxine
